# acetyl-CoA C-acyltransferase activity (GO:0003988)

Organism: Mus musculus
Source: miEAA, GO Annotations indirect mature

microRNAs (4):
mmu-miR-124-3p mmu-miR-136-5p mmu-miR-17-5p mmu-miR-324-3p
